Compound: PD085140
Species: Homo sapiens
Database: Probes & Drugs

Targets (5):
- MAPK9 (mitogen-activated protein kinase 9): biochemical pActivity 5.01
- KDR (kinase insert domain receptor): biochemical pActivity 5.52
- KIT (KIT proto-oncogene, receptor tyrosine kinase): biochemical pActivity 6.28
- MAPK14 (mitogen-activated protein kinase 14): biochemical pActivity 8.92
- LCK (LCK proto-oncogene, Src family tyrosine kinase): biochemical pActivity 5.42
